# CHEMBL387536

Organism: Homo sapiens
Source: DSigDB
Evidence: ChEMBL activity

Targets (1):
- AKR1C1 (aldo-keto reductase family 1 member C1)
